# MCM3AP-AS1

Organism: Homo sapiens
Source: miEAA, miRTarBase mature

microRNAs (6):
- hsa-miR-15a-5p
- hsa-miR-15b-5p
- hsa-miR-16-5p
- hsa-miR-195-5p
- hsa-miR-19a-3p
- hsa-miR-19b-3p
